Organism: Rattus norvegicus
Source: SMPDB, Enrichment Map gene sets
Note: members projected from human orthologs

Genes (7):
Agpat5 Cds2 Crls1 Gpam Gpd1 Pgs1 Ptpmt1

Pathway: Cardiolipin Biosynthesis (Barth Syndrome)
Identifier: SMP0074684
